Compound: METHYLNITROSOUREA
Species: Homo sapiens
Database: DGIdb

Targets (9):
- NRAS (NRAS proto-oncogene, GTPase): NCI
- GFAP (glial fibrillary acidic protein): NCI
- AFP (alpha fetoprotein): NCI
- MAPK3 (mitogen-activated protein kinase 3): NCI
- HRAS (HRas proto-oncogene, GTPase): NCI
- MGMT (O-6-methylguanine-DNA methyltransferase): NCI
- MYC (MYC proto-oncogene, bHLH transcription factor): NCI
- GGT1 (gamma-glutamyltransferase 1): NCI
- RARA (retinoic acid receptor alpha): NCI
